GO term: lung development
Species: Gallus gallus
Database: Gene Ontology annotations
Description: The process whose specific outcome is the progression of the lung over time, from its formation to the mature structure. In all air-breathing vertebrates the lungs are developed from the ventral wall of the oesophagus as a pouch which divides into two sacs. In amphibians and many reptiles the lungs retain very nearly this primitive sac-like character, but in the higher forms the connection with the esophagus becomes elongated into the windpipe and the inner walls of the sacs become more and more divided, until, in the mammals, the air spaces become minutely divided into tubes ending in small air cells, in the walls of which the blood circulates in a fine network of capillaries. In mammals the lungs are more or less divided into lobes, and each lung occupies a separate cavity in the thorax.
Identifier: GO:0030324
Parent terms: is a animal organ development; part of respiratory tube development; part of respiratory system development
Child terms with annotated genes: lung alveolus development (1); lung morphogenesis (5); lung vasculature development (7); lung epithelium development (5); bronchiole development (1); lung growth (1); lung cell differentiation (3); lung-associated mesenchyme development (1); mesenchymal cell proliferation involved in lung development (1)
Aspect: biological process
Evidence codes: IEA electronic annotation; IEP expression pattern

Genes annotated directly (2):
- TGFBR2 (transforming growth factor beta receptor 2): involved in, IEP PMID:8167376
- TGFB2 (transforming growth factor beta 2): involved in, IEP PMID:8167376

Genes annotated directly: involved in, IEA (14):
- PROX1 (prospero homeobox 1)
- CCDC39 (coiled-coil domain containing 39)
- CCDC40 (coiled-coil domain containing 40)
- A0A8V0XN14
- ITGA3 (integrin subunit alpha 3)
- BMPR2 (bone morphogenetic protein receptor type 2)
- STRA6 (stimulated by retinoic acid 6)
- BLOC1S6 (biogenesis of lysosomal organelles complex 1 subunit 6)
- SLC23A1 (solute carrier family 23 member 1)
- FBN1 (fibrillin 1)
- ZIC3 (Zic family member 3)
- NPHP3 (nephrocystin 3)
- YWHAZ (tyrosine 3-monooxygenase/tryptophan 5-monooxygenase activation protein zeta)
- DNAAF1 (dynein axonemal assembly factor 1)

Further genes annotated to more specific terms (14):
- TCF21 (transcription factor 21)
- BMP2 (bone morphogenetic protein 2)
- WNT11 (Wnt family member 11)
- CTSZ (cathepsin Z)
- TBX2 (T-box transcription factor 2)
- NFIB (nuclear factor I B)
- SOX11 (SRY-box 11)
- CTSH (cathepsin H)
- FOXJ1 (forkhead box J1)
- BMP4 (bone morphogenetic protein 4)
- PKD1 (polycystin 1, transient receptor potential channel interacting)
- GRHL2 (grainyhead like transcription factor 2)
- FGF10 (fibroblast growth factor 10)
- LOC100859272 (WAP four-disulfide core domain protein 2-like)
